Organism: Mus musculus
Source: miEAA, miRWalk GO mature

microRNAs (12):
- mmu-let-7b-5p
- mmu-miR-122-5p
- mmu-miR-124-3p
- mmu-miR-136-5p
- mmu-miR-17-5p
- mmu-miR-181a-5p
- mmu-miR-223-3p
- mmu-miR-24-3p
- mmu-miR-30e-5p
- mmu-miR-340-5p
- mmu-miR-7b-5p
- mmu-miR-9-5p

microRNA set: GO0031418 l ascorbic acid binding
